GO term: calcium-activated cation channel activity
Species: Xenopus laevis
Database: Gene Ontology annotations
Description: Enables the transmembrane transfer of an inorganic cation by a channel that opens when a calcium cation has been bound by the channel complex or one of its constituent parts.
Identifier: GO:0005227
Synonyms: calcium activated cation channel activity
Parent terms: is a monoatomic ion-gated channel activity; is a ligand-gated monoatomic cation channel activity
Child terms with annotated genes: calcium-activated potassium channel activity (12)
Aspect: molecular function
Evidence codes: IEA electronic annotation

Genes annotated directly: enables, IEA (5):
tmem63b.L, tmem63b.S, tmem63a.L, tmem63c.L, tmem63a.S

Further genes annotated to more specific terms (12):
- kcnmb1.L (potassium channel subfamily M regulatory beta subunit 1 L homeolog)
- kcnmb1.S (potassium channel subfamily M regulatory beta subunit 1 S homeolog)
- kcnmb3.L (potassium channel subfamily M regulatory beta subunit 3 L homeolog)
- kcnmb3.S (potassium channel subfamily M regulatory beta subunit 3 S homeolog)
- kcnmb4.L (potassium channel subfamily M regulatory beta subunit 4 L homeolog)
- kcnmb4.S (potassium channel subfamily M regulatory beta subunit 4 S homeolog)
- kcnn1.S (potassium channel, calcium activated intermediate/small conductance subfamily N alpha, member 1 S homeolog)
- kcnn2.L (potassium channel, calcium activated intermediate/small conductance subfamily N alpha, member 2 L homeolog)
- kcnn2.S (potassium channel, calcium activated intermediate/small conductance subfamily N alpha, member 2 S homeolog)
- kcnn3.L (potassium calcium-activated channel subfamily N member 3 L homeolog)
- kcnn3.S (potassium calcium-activated channel subfamily N member 3 S homeolog)
- kcnn4.L (potassium channel, calcium activated intermediate/small conductance subfamily N alpha, member 4 L homeolog)
